Organism: Homo sapiens
Source: Harmonizome dataset GO Biological Process Annotations 2015
Set type: biological process

Genes (10):
C1QBP COA3 LRPPRC MALSU1 MPV17L2 MTG1 MTG2 NSUN4 UQCC1 UQCC2

Set: regulation of mitochondrial translation
Any process that modulates the frequency, rate or extent of the chemical reactions and pathways resulting in the formation of proteins by the translation of mRNA in a mitochondrion. (Gene Ontology, GO_0070129)
Link: http://amigo.geneontology.org/amigo/term/GO:0070129
